# POU2F1 (POU class 2 homeobox 1)

Organism: Homo sapiens
Source: ChEA3 tissue library, ovary
Content: genes co-expressed with the factor in samples of this tissue

Co-expressed genes (300):
PHIP, ASXL2, INO80D, KMT2C, ARID2, HIVEP1, BIRC6, ASH1L, ZNF91, ELK4, RFX7, IRF2BP2, KMT2A, ZNF292, HELZ, AGO1, SFT2D2, ZBED6, LPP, RICTOR, THADA, ZC3H11A, USP34, NF1, ATM,
VPS13D, SYNE2, UBN2, PBX1, BICRAL, GTF2I, MGA, FOXO3, PATJ, GOLGB1, ATF7IP, RBM12B, OR52H2P, EPB41, AP000769.1, DDX6, EFCAB14, HERC1, UTRN, ZNF33A, KDM3B, EPC1, RIF1, SPEN, ZNF148,
AKAP9, ZNF543, PUM1, FGD4, MACF1, AC008171.1, CTB-179I1.3, PRDM2, PTPN14, DDI2, DICER1, ZBTB20, RP11-301M17.2, ALMS1, LRBA, SBNO1, CHD6, XRN1, SMAD2, RNF38, ZNF493, PLCG2, WDFY3, ZFP62, VPS13C,
NR2C2, CEP68, PARP14, KIAA1217, CBX5, PBRM1, NEO1, OR13H1, UBXN7, RP4-800M22.2, TAS2R12P, ERCC6, DMXL1, MUC16, USP54, GATAD2B, BAZ2B, REST, CLOCK, MTND2P2, ADGRA3, AHNAK, FNBP1L, VPS13B, EIF2AK2,
DDX17, ZMYM4, VCPIP1, ZNF704, TBL1XR1, PIAS2, ESR1, CTNND1, PPP1R9A, PHC3, CREB1, NSD1, CENPC, ADNP, RNF152, PRR21, TAPBP, CNOT6L, MTR, ZNF107, BLTP1, POLHP1, AAK1, TAF1, KCTD12,
NFIA, RALGAPB, KMT2E, SOS1, MTCO1P19, MYO5C, TNRC6B, ZNF518A, ABI2, MAP3K1, MSL2, TAOK1, ITSN2, MTATP6P19, HSPE1P13, RPL35AP31, ENPP7P5, TTC21B, CPNE5, ZBTB10, ATAD2B, DENND11, RP11-98L12.2, RNF213, ARHGAP5,
IKZF2, ERBB4, NFIB, RP11-169K17.2, CHD7, BMPR2, RP11-627K11.3, LIG3, C1orf198, MTND5P26, NKTR, MYCBP2, MARF1, KIF1B, AC003989.3, PRKDC, STON2, ZNF808, ZBTB44, AC139712.2, GDAP2, AC104058.1, RC3H1, SCAI, PTPRF,
TVP23CP2, KLF12, ZFX, CHD4, H2BC7, SKIL, ZMYM2, LAMTOR5P1, NAALADL2, S1PR3, CEP295, PRR14L, ELF2, FAM204CP, MYO9A, KDM5B, HEATR1, NOL9, ZNF644, ARHGEF12, CDC42BPA, PRRC2C, ICE1, AIG1P1, PSME4,
NIPBL, RASSF9, ZBTB37, ADAR, SIX4, DENND1B, TAS2R50, RLIM, RALGAPA1, TULP4, NUCKS1, SETX, SMG1, ZKSCAN8, SENP7, RPL7L1P2, FRMD4B, IFT172, HAPSTR1, UBXN2B, NPAT, ATRN, ATOSA, KANSL1L, RAPGEF5,
ZNF800, CHD2, RASEF, ATF6, RP11-312B8.2, HIGD1AP6, RP11-526K21.2, DIDO1, RCC2, RP11-351E7.2, ZNF680P1, RO60, TRBV28, TRIP12, RP11-330C7.3, USP3, RPS27P16, KIDINS220, MAST4, RP11-124L9.2, SP3, QSER1, FBXO21, JMJD1C, RNF217,
NCOR1, AC013410.2, RFX3, CEP192, KLHL24, CRYBG3, FKBP1AP2, AFTPH, RAB22A, DCUN1D1, RBM26, SSBP2, HIVEP2, CREBRF, CBLB, TRRAP, CTB-96E2.2, ZNF117, SF3B1, RP11-302M6.4, ARAP2, ZBTB41, KDM6A, RRBP1, DTX3L,
IGKV2D-18, MTCL2, TMEM14EP, MED13, TNKS, BRWD1, BNIP3P40, BCL9, MTOR, HACD4, CXXC5, BICD1, ZNF37A, PIK3CA, GOLGA3, VEZF1, SUMO2P8, ZNF354B, PIAS1, ARFGEF1, EPC2, ITPRIPL2, NYNRIN, ERC1, ATP2B4
